DIRC2
Homo sapiens, miEAA, miRTarBase mature

microRNAs (9):
- hsa-miR-4457
- hsa-miR-6501-5p
- hsa-miR-193a-5p
- hsa-miR-125b-2-3p
- hsa-miR-1178-5p
- hsa-miR-495-5p
- hsa-miR-320a-3p
- hsa-miR-513b-5p
- hsa-miR-1182
